# Cytochrome P450 family 19 (CYP19)

Organism: Homo sapiens
Source: HGNC gene groups

Members (1):
- CYP19A1 (cytochrome P450 family 19 subfamily A member 1)

Identifier: HGNC group 1009
Parent terms: subgroup of Cytochrome P450s (CYP)
